Organism: Homo sapiens
Source: Gene Ontology annotations
Aspect: biological process
Evidence codes: ISS sequence or structural similarity

Genes annotated directly (1):
- ADIPOQ (adiponectin, C1Q and collagen domain containing): involved in, ISS

GO term: positive regulation of glycogen (starch) synthase activity
Any process that activates or increases the frequency, rate or extent of glycogen (starch) synthase activity.
Identifier: GO:2000467
Synonyms: positive regulation of glycogen (starch) synthetase activity; positive regulation of UDP-glucose-glycogen glucosyltransferase activity; positive regulation of UDP-glucose:glycogen 4-alpha-D-glucosyltransferase activity; positive regulation of UDP-glycogen synthase activity; positive regulation of UDPG-glycogen synthetase activity; positive regulation of UDPG-glycogen transglucosylase activity
Parent terms: is a positive regulation of catalytic activity; is a regulation of glycogen (starch) synthase activity
